Direct p53 effectors
Homo sapiens, Harmonizome dataset PID Pathways

Link: http://public.ndexbio.org/#/network/67c3b75d-6191-11e5-8ac5-06603eb7f303
Set type: pathway
Association: protein-pathway associations from curated pathways
Measurement: association by literature curation

Genes (135):
- DUSP1 (dual specificity phosphatase 1)
- TNFRSF10A (TNF receptor superfamily member 10a)
- HGF (hepatocyte growth factor)
- CREBBP (CREB binding lysine acetyltransferase)
- NLRC4 (NLR family CARD domain containing 4)
- TP53BP2 (tumor protein p53 binding protein 2)
- S100A2 (S100 calcium binding protein A2)
- BID (BH3 interacting domain death agonist)
- CASP10 (caspase 10)
- BCL2L14 (BCL2 like 14)
- TRRAP (transformation/transcription domain associated protein)
- FDXR (ferredoxin reductase)
- CDKN1A (cyclin dependent kinase inhibitor 1A)
- BAK1 (BCL2 antagonist/killer 1)
- CCNG1 (cyclin G1)
- MCL1 (MCL1 apoptosis regulator, BCL2 family member)
- BCL6 (BCL6 transcription repressor)
- PML (PML nuclear body scaffold)
- GDF15 (growth differentiation factor 15)
- PERP (p53 apoptosis effector related to PMP22)
- DGCR8 (DGCR8 microprocessor complex subunit)
- RRM2B (ribonucleotide reductase regulatory TP53 inducible subunit M2B)
- DUSP5 (dual specificity phosphatase 5)
- FAS (Fas cell surface death receptor)
- CD82 (CD82 molecule)
- AIFM2 (AIF family member 2, ferroptosis suppressor)
- RCHY1 (ring finger and CHY zinc finger domain containing 1)
- BNIP3L (BCL2 interacting protein 3 like)
- POU4F2 (POU class 4 homeobox 2)
- TNFRSF10B (TNF receptor superfamily member 10b)
- PCNA (proliferating cell nuclear antigen)
- PPM1J (protein phosphatase, Mg2+/Mn2+ dependent 1J)
- CSE1L (chromosome segregation 1 like)
- CCNK (cyclin K)
- CEBPZ (CCAAT enhancer binding protein zeta)
- TP53INP1 (tumor protein p53 inducible nuclear protein 1)
- MLH1 (mutL homolog 1)
- HIC1 (HIC ZBTB transcriptional repressor 1)
- IRF5 (interferon regulatory factor 5)
- E2F2 (E2F transcription factor 2)
- STEAP3 (STEAP3 metalloreductase)
- RNF144B (ring finger protein 144B)
- DDIT4 (DNA damage inducible transcript 4)
- GPX1 (glutathione peroxidase 1)
- SERPINE1 (serpin family E member 1)
- TGFA (transforming growth factor alpha)
- PMS2 (PMS1 homolog 2, mismatch repair system component)
- ARID3A (AT-rich interaction domain 3A)
- TFDP1 (transcription factor Dp-1)
- APAF1 (apoptotic peptidase activating factor 1)
- RPS27L (ribosomal protein S27 like)
- EGFR (epidermal growth factor receptor)
- PRMT1 (protein arginine methyltransferase 1)
- E2F1 (E2F transcription factor 1)
- TP53 (tumor protein p53)
- LIF (LIF interleukin 6 family cytokine)
- SCN3B (sodium voltage-gated channel beta subunit 3)
- VDR (vitamin D receptor)
- SFN (stratifin)
- HTT (huntingtin)
- TP53I3 (tumor protein p53 inducible protein 3)
- BDKRB2 (bradykinin receptor B2)
- DDB2 (damage specific DNA binding protein 2)
- CARM1 (coactivator associated arginine methyltransferase 1)
- PLK3 (polo like kinase 3)
- GADD45A (growth arrest and DNA damage inducible alpha)
- DROSHA (drosha ribonuclease III)
- COL18A1 (collagen type XVIII alpha 1 chain)
- TYRP1 (tyrosinase related protein 1)
- PPP1R13B (protein phosphatase 1 regulatory subunit 13B)
- CASP1 (caspase 1)
- TSC2 (TSC complex subunit 2)
- TAF9 (TATA-box binding protein associated factor 9)
- MSH2 (mutS homolog 2)
- CASP6 (caspase 6)
- SH2D1A (SH2 domain containing 1A)
- SERPINB5 (serpin family B member 5)
- CTSD (cathepsin D)
- TNFRSF10D (TNF receptor superfamily member 10d)
- EDN2 (endothelin 2)
- HDAC2 (histone deacetylase 2)
- BBC3 (BCL2 binding component 3)
- TP63 (tumor protein p63)
- NFYA (nuclear transcription factor Y subunit alpha)
- SPP1 (secreted phosphoprotein 1)
- EP300 (EP300 lysine acetyltransferase)
- SMARCA4 (SWI/SNF related BAF chromatin remodeling complex subunit ATPase 4)
- BCL2L2 (BCL2 like 2)
- MET (MET proto-oncogene, receptor tyrosine kinase)
- RGCC (regulator of cell cycle)
- TNFRSF10C (TNF receptor superfamily member 10c)
- BCL2 (BCL2 apoptosis regulator)
- SESN1 (sestrin 1)
- PTEN (phosphatase and tensin homolog)
- PYCARD (PYD and CARD domain containing)
- PRKAB1 (protein kinase AMP-activated non-catalytic subunit beta 1)
- TIGAR (TP53 induced glycolysis regulatory phosphatase)
- JUN (Jun proto-oncogene, AP-1 transcription factor subunit)
- PCBP4 (poly(rC) binding protein 4)
- E2F3 (E2F transcription factor 3)
- DDX5 (DEAD-box helicase 5)
- CX3CL1 (C-X3-C motif chemokine ligand 1)
- PMAIP1 (phorbol-12-myristate-13-acetate-induced protein 1)
- EPHA2 (EPH receptor A2)
- BAX (BCL2 associated X, apoptosis regulator)
- CAV1 (caveolin 1)
- APC (APC regulator of Wnt signaling pathway)
- BCL2A1 (BCL2 related protein A1)
- TAP1 (transporter 1, ATP binding cassette subfamily B member)
- POU4F1 (POU class 4 homeobox 1)
- NDRG1 (N-myc downstream regulated 1)
- TP73 (tumor protein p73)
- AFP (alpha fetoprotein)
- NFYC (nuclear transcription factor Y subunit gamma)
- NFYB (nuclear transcription factor Y subunit beta)
- FOXA1 (forkhead box A1)
- IGFBP3 (insulin like growth factor binding protein 3)
- BTG2 (BTG anti-proliferation factor 2)
- JMY (junction mediating and regulatory protein, p53 cofactor)
- CCNB1 (cyclin B1)
- TRIAP1 (TP53 regulated inhibitor of apoptosis 1)
- TADA2B (transcriptional adaptor 2B)
- DKK1 (dickkopf Wnt signaling pathway inhibitor 1)
- SP1 (Sp1 transcription factor)
- VCAN (versican)
- ZNF385A (zinc finger protein 385A)
- ATF3 (activating transcription factor 3)
- RB1 (RB transcriptional corepressor 1)
- COP1 (COP1 E3 ubiquitin ligase)
- MAP4K4 (mitogen-activated protein kinase kinase kinase kinase 4)
- PIDD1 (p53-induced death domain protein 1)
- MMP2 (matrix metallopeptidase 2)
- PRDM1 (PR/SET domain 1)
- MDM2 (MDM2 proto-oncogene)
- SNAI2 (snail family transcriptional repressor 2)
